Organism: Drosophila melanogaster
Source: FlyEnrichr library GO Biological Process GeneRIF Predicted zscore
Set type: genes predicted for the term from their co-expression with genes already linked to it

Genes (13):
- ADD1 (ADD domain-containing protein 1)
- ago (archipelago)
- asl (asterless)
- CoRest (CoRest)
- Cul1 (Cullin 1)
- CycD (Cyclin D)
- Klp67A (Kinesin-like protein at 67A)
- nito (spenito)
- pea (peanuts)
- polo (polo)
- polybromo (polybromo)
- rig (rigor mortis)
- Sfmbt (Scm-related gene containing four mbt domains)

Set: regulation of ubiquitin-protein transferase activity (GO:0051438)
